Compound: PD083889
Species: Homo sapiens
Database: Probes & Drugs

Targets (4):
- HDAC6 (histone deacetylase 6): cellular pActivity 6.83
- HDAC8 (histone deacetylase 8): biochemical pActivity 5.86; cellular pActivity 5.86
- HDAC1 (histone deacetylase 1): biochemical pActivity 8.72; cellular pActivity 8.72
- HDAC2 (histone deacetylase 2): biochemical pActivity 8.72; cellular pActivity 8.72
